Organism: Dictyostelium discoideum
Source: Gene Ontology annotations
Aspect: biological process
Evidence codes: IBA biological aspect of ancestor; IEA electronic annotation; IMP mutant phenotype

Genes annotated directly (3):
- ku70 (ATP-dependent DNA helicase): involved in, IEA; IBA
- DDB_G0293918 (hypothetical protein): involved in, IMP PMID:31550289; IEA
- ku80 (ATP-dependent DNA helicase): involved in, IEA; IBA

Genes annotated directly: involved in, IEA (4):
DDB_G0286375, pif1, DDB_G0268430, DDB_G0293212

Genes annotated directly: involved in, IBA (8):
- DDB_G0269406 (hypothetical protein)
- mre11 (3'-5' exonuclease)
- DDB_G0285287 (hypothetical protein)
- hus1 (checkpoint clamp complex protein)
- atr1 (ATR subfamily protein kinase)
- dnapkcs (DNA-dependent protein kinase subunit)
- DDB_G0287899 (hypothetical protein)
- DDB_G0287069 (hypothetical protein)

Further genes annotated to more specific terms (4):
DDB_G0279501 nola1 rad50 rfa1

GO term: telomere maintenance
Any process that contributes to the maintenance of proper telomeric length and structure by affecting and monitoring the activity of telomeric proteins, the length of telomeric DNA and the replication and repair of the DNA. These processes includes those that shorten, lengthen, replicate and repair the telomeric DNA sequences.
Identifier: GO:0000723
Parent terms: is a DNA metabolic process; is a telomere organization
Child terms with annotated genes: telomere maintenance via recombination (1); telomere maintenance via telomere lengthening (5); telomere capping (1)
